Organism: Homo sapiens
Source: Harmonizome dataset HMDB Metabolites of Enzymes
Set type: metabolite
Association: protein-metabolite associations by manual literature curation
Measurement: association by literature curation

Genes (34):
APOA4, LPL, PNPLA3, CPT2, LIPE, CES1, APOC3, PNLIPRP2, LIPA, CEL, CETP, MGLL, PLB1, MOGAT1, DGAT2, LIPC, LIPF, MOGAT2, DGAT1, APOB, PNLIP, LIPG, CPT1B, PNLIPRP1, P4HB,
MOGAT3, PNPLA4, APOA1, CD36, APOA5, CPT1A, SLC27A1, MTTP, APOE

Gene list: TG(14:0/16:0/18:3(9Z,12Z,15Z))
Link: http://www.hmdb.ca/metabolites/HMDB42144
